cholangiocarcinoma
Xenopus tropicalis, Alliance of Genome Resources disease annotations

A bile duct adenocarcinoma that has material basis in bile duct epithelial cells.

Identifier: DOID:4947
Synonyms: adult primary cholangiocarcinoma; adult primary cholangiocellular carcinoma; cholangiocarcinomas; Cholangiocellular Carcinoma; cholangiocellular carcinomas; cholangiosarcoma
Parent terms: is a bile duct adenocarcinoma
Child terms with annotated genes: extrahepatic bile duct carcinoma (5); intrahepatic cholangiocarcinoma (27)
Evidence codes: IEA electronic annotation

Associated genes (107):
- abcc2 (ATP binding cassette subfamily C member 2): implicated via orthology, IEA based on ABCC2 (Hsa)
- adrb2 (adrenoceptor beta 2): marker via orthology, IEA based on ADRB2 (Hsa)
- alb (albumin): marker via orthology, IEA based on ALB (Hsa)
- alox5 (arachidonate 5-lipoxygenase): marker via orthology, IEA based on ALOX5 (Hsa)
- anxa2 (annexin A2): marker via orthology, IEA based on ANXA2 (Hsa)
- apc (adenomatous polyposis coli): implicated via orthology, IEA based on APC (Hsa)
- apoa1 (apolipoprotein A-I): marker via orthology, IEA based on APOA1 (Hsa)
- asph (aspartate beta-hydroxylase): implicated via orthology, IEA based on ASPH (Hsa)
- atg101 (autophagy related 101): marker via orthology, IEA based on ATG101 (Hsa)
- braf (B-Raf proto-oncogene, serine/threonine kinase): implicated via orthology, IEA based on BRAF (Hsa), Braf (Rno)
- cdkn2b (cyclin-dependent kinase inhibitor 2B): marker via orthology, IEA based on CDKN2A (Hsa)
- cst8 (cystatin-C): marker via orthology, IEA based on CST1 (Hsa)
- cycs (cytochrome c, somatic): implicated via orthology, IEA based on CYCS (Hsa)
- cyct (cytochrome c, testis): implicated via orthology, IEA based on CYCS (Hsa)
- epo (erythropoietin): marker via orthology, IEA based on Epo (Rno)
- epor (erythropoietin receptor): marker via orthology, IEA based on Epor (Rno)
- ezh2 (enhancer of zeste 2 polycomb repressive complex 2 subunit): implicated via orthology, IEA based on EZH2 (Hsa)
- faslg (Fas ligand): implicated via orthology, IEA based on FASLG (Hsa)
- fgf2 (fibroblast growth factor 2): marker via orthology, IEA based on FGF2 (Hsa)
- fscn1 (fascin actin-bundling protein 1): marker via orthology, IEA based on FSCN1 (Hsa)
- gstm1 (glutathione S-transferase mu 1): implicated via orthology, IEA based on GSTM1 (Hsa)
- hdac6 (histone deacetylase 6): marker via orthology, IEA based on HDAC6 (Hsa)
- hgf (hepatocyte growth factor): marker via orthology, IEA based on HGF (Hsa), Hgf (Rno)
- il1r2 (interleukin 1 receptor type 2): marker via orthology, IEA based on IL1R2 (Hsa)
- il4r (interleukin 4 receptor): marker via orthology, IEA based on IL4R (Hsa)
- il6 (interleukin 6): marker via orthology, IEA based on IL6 (Hsa)
- ins (insulin): marker via orthology, IEA based on INS (Hsa)
- kit (KIT proto-oncogene receptor tyrosine kinase): marker via orthology, IEA based on KIT (Hsa)
- krt7 (keratin 7): marker via orthology, IEA based on KRT7 (Hsa)
- LOC100485197 (mucin-2): marker via orthology, IEA based on MUC2 (Hsa)
- LOC100485319 (mucin-4): marker via orthology, IEA based on Muc4 (Rno)
- LOC100485356 (mucin-2): marker via orthology, IEA based on MUC2 (Hsa)
- LOC100485405 (mucin-2): marker via orthology, IEA based on MUC2 (Hsa)
- LOC100488106 (peptidyl-prolyl cis-trans isomerase): implicated via orthology, IEA based on PPIA (Hsa)
- LOC100490280 (mucin-2): marker via orthology, IEA based on MUC2 (Hsa)
- LOC100490385 (glutathione S-transferase P 1): implicated via orthology, IEA based on GSTP1 (Hsa)
- LOC100492329 (mucin-2): marker via orthology, IEA based on MUC2 (Hsa)
- LOC100494747 (mucin-2): marker via orthology, IEA based on MUC2 (Hsa)
- LOC100495232 (mucin-3B): marker via orthology, IEA based on MUC3A (Hsa)
- LOC100495470 (mucin-5AC): marker via orthology, IEA based on MUC5B (Hsa)
- LOC100497756 (mucin-2): marker via orthology, IEA based on MUC2 (Hsa)
- LOC100498083 (trypsin): marker via orthology, IEA based on PRSS2 (Hsa)
- LOC100498223 (mucin-2): marker via orthology, IEA based on MUC2 (Hsa)
- LOC100498375 (mucin-2): marker via orthology, IEA based on MUC2 (Hsa)
- LOC101730710 (glutathione S-transferase P 1): implicated via orthology, IEA based on GSTP1 (Hsa)
- LOC101730924 (trypsin): marker via orthology, IEA based on PRSS2 (Hsa)
- LOC101730988 (trypsin): marker via orthology, IEA based on PRSS2 (Hsa)
- LOC105945797 (trypsin): marker via orthology, IEA based on PRSS2 (Hsa)
- LOC105948365 (uncharacterized LOC105948365): marker via orthology, IEA based on IL4R (Hsa)
- LOC108647333 (mucin-2-like): marker via orthology, IEA based on MUC5AC (Hsa)
- LOC116406450 (trypsin-like): marker via orthology, IEA based on PRSS2 (Hsa)
- LOC116409832 (mucin-3B-like): marker via orthology, IEA based on MUC3A (Hsa)
- LOC116412004 (mucin-16-like): marker via orthology, IEA based on MUC16 (Hsa)
- LOC116412104 (trypsin-like): marker via orthology, IEA based on PRSS2 (Hsa)
- LOC496623 (uncharacterized LOC496623): marker via orthology, IEA based on PRSS2 (Hsa)
- mdm2 (MDM2 proto-oncogene): marker via orthology, IEA based on MDM2 (Hsa)
- met (MET proto-oncogene, receptor tyrosine kinase): marker via orthology, IEA based on MET (Hsa), Met (Rno)
- mgmt (O-6-methylguanine-DNA methyltransferase): implicated via orthology, IEA based on MGMT (Hsa)
- mki67 (marker of proliferation Ki-67): marker via orthology, IEA based on MKI67 (Hsa)
- mmp2 (matrix metallopeptidase 2): marker via orthology, IEA based on MMP2 (Hsa); IEA based on Mmp2 (Rno)
- mmp9.2 (matrix metallopeptidase 9 gene 2): marker via orthology, IEA based on MMP9 (Hsa), Mmp9 (Rno)
- mthfr (methylenetetrahydrofolate reductase (NAD(P)H)): implicated via orthology, IEA based on MTHFR (Hsa)
- muc1 (mucin 1, cell surface associated): marker via orthology, IEA based on MUC1 (Hsa); IEA based on MUC1 (Hsa), Muc1 (Rno)
- muc17 (mucin-3B-like): marker via orthology, IEA based on MUC3A (Hsa)
- muc2 (mucin 2, oligomeric mucus/gel-forming): marker via orthology, IEA based on MUC2 (Hsa)
- muc4 (mucin 4, cell surface associated): marker via orthology, IEA based on Muc4 (Rno)
- muc4.2 (mucin 4 gene 2): marker via orthology, IEA based on Muc4 (Rno); IEA based on MUC4 (Hsa)
- muc5ac (mucin 5AC, oligomeric mucus/gel-forming): marker via orthology, IEA based on MUC5AC (Hsa)
- muc6 (mucin 6, oligomeric mucus/gel-forming): marker via orthology, IEA based on MUC6 (Hsa)
- ncam1 (neural cell adhesion molecule 1): marker via orthology, IEA based on NCAM1 (Hsa)
- nos2 (nitric oxide synthase 2): marker via orthology, IEA based on NOS2 (Hsa)
- notch1 (notch 1 receptor): marker via orthology, IEA based on NOTCH1 (Hsa)
- nr1h4 (nuclear receptor subfamily 1 group H member 4): marker via orthology, IEA based on Nr1h4 (Rno)
- ogg1 (8-oxoguanine DNA glycosylase): implicated via orthology, IEA based on OGG1 (Hsa)
- osbp2 (oxysterol binding protein 2): marker via orthology, IEA based on OSBP2 (Hsa)
- panx2 (pannexin 2): marker via orthology, IEA based on PANX2 (Hsa)
- pawr (PRKC, apoptosis, WT1, regulator): marker via orthology, IEA based on PAWR (Hsa)
- pir (pirin): marker via orthology, IEA based on PIR (Hsa)
- ppia (peptidylprolyl isomerase A (cyclophilin A)): implicated via orthology, IEA based on PPIA (Hsa)
- ppp3ca (protein phosphatase 3, catalytic subunit, alpha isozyme): marker via orthology, IEA based on PPP3CA (Hsa)
- prex2 (phosphatidylinositol-3,4,5-trisphosphate-dependent Rac exchange factor 2): implicated via orthology, IEA based on PREX2 (Hsa)
- prss1 (serine protease 1): marker via orthology, IEA based on PRSS2 (Hsa)
- prss2 (serine protease 2): marker via orthology, IEA based on PRSS2 (Hsa)
- prss56 (serine protease 56): marker via orthology, IEA based on PRSS56 (Hsa)
- ptgs2 (prostaglandin-endoperoxide synthase 2): marker via orthology, IEA based on PTGS2 (Hsa)
- rassf8 (Ras association (RalGDS/AF-6) domain family (N-terminal) member 8): marker via orthology, IEA based on RASSF8 (Hsa)
- rnf43 (ring finger protein 43): implicated via orthology, IEA based on RNF43 (Hsa)
- runx3 (RUNX family transcription factor 3): marker via orthology, IEA based on RUNX3 (Hsa)
- slc4a4 (solute carrier family 4 member 4): marker via orthology, IEA based on SLC4A4 (Hsa)
- slc60a1 (solute carrier family 60 member 1): marker via orthology, IEA based on SLC60A1 (Hsa)
- slc7a5 (solute carrier family 7 member 5): marker via orthology, IEA based on SLC7A5 (Hsa) | implicated via orthology, IEA based on SLC7A5 (Hsa)
- socs3 (suppressor of cytokine signaling 3): marker via orthology, IEA based on SOCS3 (Hsa)
- sox17a (SRY-box 17 alpha): marker via orthology, IEA based on Sox17 (Rno)
- sox17b (SRY (sex determining region Y)-box 17 beta, gene 1): marker via orthology, IEA based on Sox17 (Rno)
- sox2 (SRY-box 2): marker via orthology, IEA based on SOX2 (Hsa)
- tgfb1 (transforming growth factor beta 1): marker via orthology, IEA based on Tgfb1 (Rno); IEA based on TGFB1 (Hsa)
- tgfbr2 (transforming growth factor beta receptor 2): marker via orthology, IEA based on Tgfbr2 (Rno)
- thbs1 (thrombospondin 1): implicated via orthology, IEA based on THBS1 (Hsa) | marker via orthology, IEA based on THBS1 (Hsa)
- tnc (tenascin C): marker via orthology, IEA based on Tnc (Rno)
- try10 (trypsin 10): marker via orthology, IEA based on PRSS2 (Hsa)
- ttr (transthyretin): marker via orthology, IEA based on TTR (Hsa)
- ugt1a1 (UDP glucuronosyltransferase 1 family, polypeptide A1): marker via orthology, IEA based on UGT1A9 (Hsa)
- wdhd1 (WD repeat and HMG-box DNA binding protein 1): implicated via orthology, IEA based on WDHD1 (Hsa)
- wnt9a (wingless-type MMTV integration site family member 9A): marker via orthology, IEA based on WNT9A (Hsa)
- XB22062350 (provisional ortholog of N-acetyltransferase 2): implicated via orthology, IEA based on NAT2 (Hsa)
- XB5857568 (provisional ortholog of apolipoprotein A1): marker via orthology, IEA based on APOA1 (Hsa)
- XB990108 (cystatin-like): marker via orthology, IEA based on CST1 (Hsa)

Further genes annotated to more specific terms (25):
xpo1 arid1a LOC100487812 bap1 idh2 fut1 pbrm1 gata6 hsp90ab1 smad4 fut2 pten LOC100497569 runx1 hsp90aa1 foxp3 becn1 tep1 ptgds idh1 fas rac1 lrp1b kras kmt2c
